Gene set: GOBP_GLUTAMATE_FAMILY_AMINO_ACID_BIOSYNTHETIC_PROCESS
Species: Mus musculus
Database: MSigDB 2026.2.Mm, GO biological process
Description: glutamate family amino acid biosynthetic process
Exact source: GO:0009084

Members (16):
- Nags (N-acetylglutamate synthase)
- Folh1 (folate hydrolase 1)
- Atcay (ATCAY kinesin light chain interacting caytaxin)
- Pycr3 (pyrroline-5-carboxylate reductase 3)
- Noxred1 (NADP+ dependent oxidoreductase domain containing 1)
- Got1 (glutamic-oxaloacetic transaminase 1, soluble)
- Otc (ornithine transcarbamylase)
- Aldh18a1 (aldehyde dehydrogenase 18 family, member A1)
- Pycr2 (pyrroline-5-carboxylate reductase family, member 2)
- Oat (ornithine aminotransferase)
- Asl (argininosuccinate lyase)
- Ass1 (argininosuccinate synthetase 1)
- Cln3 (CLN3 lysosomal/endosomal transmembrane protein, battenin)
- Glul (glutamate-ammonia ligase)
- Gls (glutaminase)
- Pycr1 (pyrroline-5-carboxylate reductase 1)
